Organism: Homo sapiens
Source: Harmonizome dataset HMDB Metabolites of Enzymes
Set type: metabolite
Association: protein-metabolite associations by manual literature curation
Measurement: association by literature curation

Genes (34):
APOA1, APOA4, APOA5, APOB, APOC3, APOE, CD36, CEL, CES1, CETP, CPT1A, CPT1B, CPT2, DGAT1, DGAT2, LIPA, LIPC, LIPE, LIPF, LIPG, LPL, MGLL, MOGAT1, MOGAT2, MOGAT3,
MTTP, P4HB, PLB1, PNLIP, PNLIPRP1, PNLIPRP2, PNPLA3, PNPLA4, SLC27A1

Set: TG(22:1(13Z)/20:4(8Z,11Z,14Z,17Z)/18:4(6Z,9Z,12Z,15Z))
Link: http://www.hmdb.ca/metabolites/HMDB51844
